HNF1A (HNF1 homeobox A)
Homo sapiens, ChEA3 tissue library, colon

Content: genes co-expressed with the factor in samples of this tissue

Co-expressed genes (300):
PLEKHG6, USH1C, SLC39A5, SPINT1, HNF4A, INAVA, CAMSAP3, ERBB3, IHH, DGAT1, TJP3, SEMA4G, MYO7B, KCNK5, GPRC5C, EPS8L2, ARHGEF16, ERBB2, CDHR5, PLEKHA7, TPRN, MGAT4B, MPST, TMEM184A, SLC67A1,
GRTP1, KLC4, NHSL3, LLGL2, IL17RE, PRR15, EPHX2, MAPK13, INPP5J, CHDH, CGN, KIF12, NR1I2, MYH14, PLEKHA6, CC2D1A, HDHD3, IGSF9, SPINT2, ACY1, RFLNA, CDK18, MARVELD3, C2orf72, STARD10,
SOWAHA, BAIAP2L2, AMN, EPS8L3, DOK4, ST14, PHETA1, ANKRD9, ACVR1B, ABCC3, BICDL2, ABCC6, ELF3, ADCY6, VIL1, VIPR1, MMP15, RAB40C, NOL4L, RAB17, MISP, PTPRH, SMPD3, PRKCZ, RAPGEFL1,
CARD10, RAB25, ARHGEF10L, CLCN2, RALGPS1, SH3RF2, DNAJC22, PLXNB1, CACFD1, SHROOM1, COBL, HNF1B, ITPKA, EFNA1, GUCY2C, MTMR11, TRPM4, HOOK2, PIGZ, BDH1, ADAP1, IGSF3, PLA2G4F, INF2, NHERF1,
STAP2, MVP, AOC1, SACK1E, ENTPD6, GATA6, MYO1A, MOGAT3, PGAP3, TTC22, DTX4, PTK6, PCK2, MAST2, ESRP2, DDC, AKR7A3, EPHA10, IMPA2, CLDN3, TST, SOWAHB, VILL, CAPN5, ZBTB7B,
PLEKHH1, ACADS, SLC35D2, SEMA3B, SGK2, SPHK2, PKDCC, VDR, DAGLA, ESRRA, TMEM37, RASSF7, QPRT, PLEKHJ1, FAM234A, CYP4F12, OVOL2, CES3, GNA11, TMEM150B, SERINC2, SPIRE2, AC007325.2, ANO9, CDH1,
PKP3, AMACR, LDHD, DQX1, FCSK, RNF128, CLDN4, SLC6A7, CDC42BPG, NR2F6, AKAP1, C6orf132, CEBPA, ACAD10, TOX3, TMEM82, BPNT1, EPB41L1, AGPAT2, LAD1, C1orf115, MYO15B, PWWP2B, PGPEP1, SPACA4,
FGFR3, TSPAN15, ANXA13, FXYD3, OSBPL7, TMEM141, HSD11B2, SLC22A23, TMEM45B, PLCD3, OAF, RETSAT, DAB2IP, SRC, NGEF, PTPRF, PCDH1, GBA2, SLC22A5, URGCP, FHDC1, HACL2, HEPH, ACSF2, ACAA1,
CHPT1, NOXA1, GPRIN2, GRAMD4, PFKL, CYP27A1, PRODH, ASL, MINK1, CORO2A, LRRC75B, ARHGEF5, TMEM253, GALM, MEP1A, RNPEP, FZD5, WNK4, DNM2, DDR1, ZFYVE27, TTC38, SLC3A1, SIPA1L3, RAB11FIP4,
GPT, CDC50B, PNKD, MOGAT2, AGMAT, ERN2, ATP1A1, EPN3, CYP2S1, FGFR4, EXOC3L4, HECTD3, PROM2, CES2, PPFIBP2, MGLL, CLDN7, TSKU, RBM47, PPP1R1B, CDX1, CRYBG2, B3GNT3, FOXA3, NADSYN1,
NHERF4, MAPK3, ACSS2, CHMP4B, DLG3, MYORG, KDF1, IYD, TMC4, C1orf116, MIGA2, IL22RA1, LRP5, PLCB3, TMEM54, TMEM125, SLC44A4, ARSL, SOAT2, SCNN1A, ACADVL, GALNT12, CDKN2B, LGALS3BP, CNNM4,
CEL, LPCAT3, ABHD12, TACC2, CAPN15, FAM13A, PRSS8, ZNF219, UNC93A, HADH, TMEM94, PLCD1, PGM1, TPRG1L, EPN1, PAK4, FOXA1, FHIP1B, MCRIP2, ABR, TINAG, SLC17A4, GUSB, SCAP, PRKAB1
